# neutral, basic amino acid:sodium:chloride symporter activity

Organism: Homo sapiens
Source: Gene Ontology annotations
Aspect: molecular function
Evidence codes: IBA biological aspect of ancestor; IDA direct assay

Enables the transfer of a solute or solutes from one side of a membrane to the other according to the reaction: neutral/basic amino acid(out) + Na+(out) + Cl-(out) = neutral/basic amino acid(in) + Na+(in) + Cl-(in).

Genes annotated directly (1):
- SLC6A14 (solute carrier family 6 member 14): enables, IDA PMID:10446133; IBA

Identifier: GO:0015374
Parent terms: is a amino acid:sodium symporter activity
